# CHPF2

Organism: Homo sapiens
Source: miEAA, NPInter mature

microRNAs (5):
- hsa-miR-10b-3p
- hsa-miR-125b-5p
- hsa-miR-193b-3p
- hsa-miR-339-5p
- hsa-miR-766-3p
